# alpha-1,3-mannosylglycoprotein 2-beta-N-acetylglucosaminyltransferase activity

Organism: Macaca mulatta
Source: Gene Ontology annotations
Aspect: molecular function
Evidence codes: IBA biological aspect of ancestor; IEA electronic annotation

Catalysis of the reaction: 3-(alpha-D-mannosyl)-beta-D-mannosyl-R + UDP-N-acetyl-alpha-D-glucosamine = 3-(2-[N-acetyl-beta-D-glucosaminyl]-alpha-D-mannosyl)-beta-D-mannosyl-R + H+ + UDP.

Genes annotated directly (2):
- MGAT1 (alpha-1,3-mannosyl-glycoprotein 2-beta-N-acetylglucosaminyltransferase): enables, IEA; IBA
- POMGNT1 (protein O-linked mannose N-acetylglucosaminyltransferase 1 (beta 1,2-)): enables, IEA

Identifier: GO:0003827
Synonyms: alpha-1,3-mannosylglycoprotein beta-1,2-N-acetylglucosaminyltransferase activity
Parent terms: is a acetylglucosaminyltransferase activity; is a catalytic activity, acting on a glycoprotein
